Gene list: PMC10138709__F2
Species: Homo sapiens
Database: Harmonizome dataset PFOCR Pathway Figure Associations 2024
Description: Hedgehog signalling pathway (Pathway Figure Optical Character Recognition, )
Study: PMC10138709
Link: https://pfocr.wikipathways.org/figures/PMC10138709__F2.html
Set type: pathway
Association: protein-pathway associations extracted from figures in published literature
Measurement: association by literature curation

Genes (9):
NANOG, HHAT, SMO, SOX2, MYC, GLI1, SHH, SUFU, PTCH1
